Gamma-Delta T cell - Lymph Node
Homo sapiens, Enrichr library HuBMAP ASCTplusB augmented 2022

Set type: marker genes of a cell type
Resource: https://hubmapconsortium.github.io/ccf-asct-reporter/

Genes (106):
- GIMAP4 (GTPase, IMAP family member 4)
- TRAV25 (T cell receptor alpha variable 25)
- TRBV6-2 (T cell receptor beta variable 6-2)
- TRAV17 (T cell receptor alpha variable 17)
- TRAV19 (T cell receptor alpha variable 19)
- KLRD1 (killer cell lectin like receptor D1)
- TRAV14DV4 (T cell receptor alpha variable 14/delta variable 4)
- ID2 (inhibitor of DNA binding 2)
- MEI1 (meiotic double-stranded break formation protein 1)
- PRF1 (perforin 1)
- GIMAP5 (GTPase, IMAP family member 5)
- CD2 (CD2 molecule)
- TRAV23DV6 (T cell receptor alpha variable 23/delta variable 6)
- CD3D (CD3 delta subunit of T-cell receptor complex)
- ICOS (inducible T cell costimulator)
- TRBV7-2 (T cell receptor beta variable 7-2)
- TRG (T cell receptor gamma locus)
- TIGIT (T cell immunoreceptor with Ig and ITIM domains)
- CD69 (CD69 molecule)
- GZMK (granzyme K)
- HCST (hematopoietic cell signal transducer)
- CD3E (CD3 epsilon subunit of T-cell receptor complex)
- CD5 (CD5 molecule)
- TRAV26-1 (T cell receptor alpha variable 26-1)
- GIMAP7 (GTPase, IMAP family member 7)
- TRAV5 (T cell receptor alpha variable 5)
- CAMK4 (calcium/calmodulin dependent protein kinase IV)
- TRAV9-2 (T cell receptor alpha variable 9-2)
- GPR171 (G protein-coupled receptor 171)
- CD6 (CD6 molecule)
- GMFG (glia maturation factor gamma)
- TRAC (T cell receptor alpha constant)
- TRBV5-4 (T cell receptor beta variable 5-4)
- TRAV1-2 (T cell receptor alpha variable 1-2)
- TRAV3 (T cell receptor alpha variable 3)
- LCK (LCK proto-oncogene, Src family tyrosine kinase)
- TRBV20-1 (T cell receptor beta variable 20-1)
- TRAV20 (T cell receptor alpha variable 20)
- TESPA1 (thymocyte expressed, positive selection associated 1)
- TRBV7-6 (T cell receptor beta variable 7-6)
- TRBV7-8 (T cell receptor beta variable 7-8)
- CD96 (CD96 molecule)
- TRAV8-4 (T cell receptor alpha variable 8-4)
- TRAV29DV5 (T cell receptor alpha variable 29/delta variable 5)
- SLFN12L (schlafen family member 12 like)
- TRBV7-3 (T cell receptor beta variable 7-3)
- SIRPG (signal regulatory protein gamma)
- TRBV4-2 (T cell receptor beta variable 4-2)
- CD28 (CD28 molecule)
- SLAMF1 (signaling lymphocytic activation molecule family member 1)
- TRAV8-2 (T cell receptor alpha variable 8-2)
- TRBV19 (T cell receptor beta variable 19)
- CD247 (CD247 molecule)
- TRDV1 (T cell receptor delta variable 1)
- TRAV2 (T cell receptor alpha variable 2)
- TRBV2 (T cell receptor beta variable 2)
- TRAV12-2 (T cell receptor alpha variable 12-2)
- TRAV13-2 (T cell receptor alpha variable 13-2)
- ITK (IL2 inducible T cell kinase)
- SELPLG (selectin P ligand)
- JAML (junction adhesion molecule like)
- TRAV8-6 (T cell receptor alpha variable 8-6)
- SH2D1A (SH2 domain containing 1A)
- TRAV4 (T cell receptor alpha variable 4)
- CTLA4 (cytotoxic T-lymphocyte associated protein 4)
- CD3G (CD3 gamma subunit of T-cell receptor complex)
- TXK (TXK tyrosine kinase)
- TRBV3-1 (T cell receptor beta variable 3-1)
- TRBV18 (T cell receptor beta variable 18)
- TRAV8-3 (T cell receptor alpha variable 8-3)
- TRBC2 (T cell receptor beta constant 2)
- TRBV7-9 (T cell receptor beta variable 7-9)
- BCL11B (BCL11 transcription factor B)
- TRAT1 (T cell receptor associated transmembrane adaptor 1)
- TRBV6-5 (T cell receptor beta variable 6-5)
- TRBV6-1 (T cell receptor beta variable 6-1)
- TRAV13-1 (T cell receptor alpha variable 13-1)
- TRBC1 (T cell receptor beta constant 1)
- TRAV21 (T cell receptor alpha variable 21)
- LCP2 (lymphocyte cytosolic protein 2)
- BIN2 (bridging integrator 2)
- SCML4 (Scm polycomb group protein like 4)
- TRAV36DV7 (T cell receptor alpha variable 36/delta variable 7)
- TRDC (T cell receptor delta constant)
- CD52 (CD52 molecule)
- TRAV16 (T cell receptor alpha variable 16)
- SKAP1 (src kinase associated phosphoprotein 1)
- ALOX5AP (arachidonate 5-lipoxygenase activating protein)
- TRAV12-1 (T cell receptor alpha variable 12-1)
- TRAV22 (T cell receptor alpha variable 22)
- TRAV12-3 (T cell receptor alpha variable 12-3)
- IL2RB (interleukin 2 receptor subunit beta)
- TRBV6-6 (T cell receptor beta variable 6-6)
- TRAV41 (T cell receptor alpha variable 41)
- TRBV5-1 (T cell receptor beta variable 5-1)
- TRAV8-1 (T cell receptor alpha variable 8-1)
- FYB1 (FYN binding protein 1)
- CD7 (CD7 molecule)
- IPCEF1 (interaction protein for cytohesin exchange factors 1)
- TRBV9 (T cell receptor beta variable 9)
- TRBV29-1 (T cell receptor beta variable 29-1)
- TRBV27 (T cell receptor beta variable 27)
- UBASH3A (ubiquitin associated and SH3 domain containing A)
- TRAV27 (T cell receptor alpha variable 27)
- PYHIN1 (pyrin and HIN domain family member 1)
- THEMIS (thymocyte selection associated)
